Organism: Homo sapiens
Source: Enrichr library PheWeb 2019
Set type: genes mapped to variants associated with a trait
Resource: http://pheweb.sph.umich.edu/

Genes (11):
AGTR2, CES5A, G6PC1, GNAO1, HMGB1, MCPH1, MOBP, MYRIP, NCAPG2, PLD5, TRIM2

Set: Excessive vomiting in pregnancy
